Organism: Homo sapiens
Source: DGIdb

Targets (10):
- CTDSP1 (CTD small phosphatase 1): DTC
- DNMT1 (DNA methyltransferase 1): DTC
- EHMT2 (euchromatic histone lysine methyltransferase 2): DTC
- KDM4A (lysine demethylase 4A): DTC
- POLH (DNA polymerase eta): DTC
- POLI (DNA polymerase iota): DTC
- POLK (DNA polymerase kappa): DTC
- SLC22A11 (solute carrier family 22 member 11): inhibitor; GuideToPharmacology
- SLC22A8 (solute carrier family 22 member 8): inhibitor; GuideToPharmacology
- WRN (WRN RecQ like helicase): DTC

Compound: CEPHALOTHIN
